Organism: Candida albicans SC5314
Source: Gene Ontology annotations
Aspect: molecular function
Evidence codes: IDA direct assay; IEA electronic annotation

Genes annotated directly (1):
- APE2 (metallo-aminopeptidase): enables, IDA PMID:18637841

Genes annotated directly: enables, IEA (7):
- CAALFM_C703860WA (proteinase B)
- CAALFM_CR00650WA (uncharacterized protein)
- CAALFM_CR00660WA (uncharacterized protein)
- DAP2 (Dap2p)
- IMP1 (endopeptidase catalytic subunit)
- IMP2 (endopeptidase catalytic subunit)
- STE13 (Ste13p)

Further genes annotated to more specific terms (14):
CAALFM_C302030WA, CAALFM_C305360CA, CAALFM_C601470WA, CAALFM_C701950WA, CAALFM_CR00990WA, CPY1, KEX1, KEX2, NMA111, PIM1, PRB1, PRC2, PRC3, RBD1

GO term: serine-type peptidase activity
Catalysis of the hydrolysis of peptide bonds in a polypeptide chain by a catalytic mechanism that involves a catalytic triad consisting of a serine nucleophile that is activated by a proton relay involving an acidic residue (e.g. aspartate or glutamate) and a basic residue (usually histidine).
Identifier: GO:0008236
Parent terms: is a peptidase activity; is a serine hydrolase activity
Child terms with annotated genes: serine-type endopeptidase activity (16); serine-type exopeptidase activity (4)
